adrenergic receptor activity
Canis lupus familiaris, Gene Ontology annotations

Combining with epinephrine or norepinephrine and transmitting the signal across the membrane by activating the alpha-subunit of an associated heterotrimeric G-protein complex.

Identifier: GO:0004935
Synonyms: adrenoceptor activity
Parent terms: is a G protein-coupled amine receptor activity
Child terms with annotated genes: alpha-adrenergic receptor activity (6); beta-adrenergic receptor activity (4)
Aspect: molecular function
Evidence codes: IEA electronic annotation

Genes annotated directly: enables, IEA (10):
- ADRA2A (adrenoceptor alpha 2A)
- ADRA1A (adrenoceptor alpha 1A)
- DRD4 (dopamine receptor D4)
- ADRA2C (adrenoceptor alpha 2C)
- ADRB2 (adrenoceptor beta 2)
- ADRB3 (adrenoceptor beta 3)
- ADRB1 (adrenoceptor beta 1)
- ADRA1B (adrenoceptor alpha 1B)
- ADRA1D (adrenoceptor alpha 1D)
- ADRA2B (adrenoceptor alpha 2B)

Further genes annotated to more specific terms (1):
GPR88
